# ZNF668 (zinc finger protein 668)

Organism: Homo sapiens
Source: ChEA3 tissue library, all tissues
Content: genes co-expressed with the factor in samples of this tissue

Co-expressed genes (300):
IGLV7-46, PRR7, SPATA2L, CTD-2105E13.6, RAVER1, CTDP1, TMEM102, IGHJ3P, P2RX5, CD79A, SPIB, ANKRD53, TTC7A, PES1, C16orf86, ZNF646, FCRLA, SLC39A13, CCDC71, TLR7, AMDHD2, ZNF628, ARRDC1, MAP2K2, IGHV3-15,
CDC37, NHLRC1, WDR46, PIP4P1, MAP3K14, RP11-686D22.3, MRPL4, HGS, RANGAP1, SGTA, TSKS, H1-7, ACTR5, AKT1S1, SNX25P1, IRF2BP1, TBC1D2, KLF16, TICAM1, THAP7, CTD-2545M3.6, SCAND1, MLST8, CXXC1, RECQL5,
LRRIQ4, DHX30, CARM1, RNF151, SPSB3, LRRC14, DAPK3, RBM42, REXO1, ADRM1, TSSK6, SLC6A10P, MRPL12, TRMT61A, AP1B1, RP11-727F15.14, SRRM5, UBTD1, DDX54, DOK3, FAM174C, MAP1S, CSNK1G2, DNAJC4, PCSK4,
PANK2, NSUN4, LA16C-13E4.3, INTS5, RP11-404K5.2, C20orf173, TXNDC2, GPR137, RPUSD1, HMGXB3, GRWD1, PRM1, AP2A1, RAB35, SPATA31F1, GNB2, PPP1R14B, PRCC, ARMC6, GARIN5B, CCDC54, HLA-DRB2, TMEM191A, CCDC9, SPACA4,
GARIN3, RP11-566K19.5, H2AX, ATAD3A, HMGB4, TNP1, SCAF1, FAM187B, GET3, KIF2B, FBRS, UBL4B, SP2, RP11-343C2.11, SIPA1, GALK1, PLIN3, SETP21, OR7E156P, CFAP144P1, C20orf141, PRM3, DCAF15, MRPL28, CABS1,
RP11-104H15.12, ISG20L2, RP11-1379J22.7, RP11-360D2.1, OXCT2, RP11-578F21.4, SLC9A5, AC130709.1, SPATA31D1, LONP1, ZNF687, SETD1A, CAPZA3, LMNTD2, ACTL7B, ASCC2, FBXW5, RP11-798K23.3, SPATA31E1, OR2H1, UBE2I, RNF148, GARIN6, TMEM31, TBATA,
PRR30, TBC1D28, CHMP1A, CDC34, ALYREF, CTU2, DTNB, TEX44, TSSC4, CCDC188, DVL2, CTA-246H3.8, CD2BP2, GTSF1L, RPS4Y2, RP11-88I21.1, OR7E104P, DRICH1, ZNF316, RP11-613H2.1, NACC1, TCP11, LELP1, CIMAP1D, C3orf22,
LRFN4, NCLN, ZNF581, TMEM244, GOLGA6L7, RNH1, CCDC124, ZNF777, GTPBP6, CLPB, SF3A2, TAOK2, SPZ1, RP11-457D20.2, PRM2, SPMAP2, TTLL8, ZMYND15, SPATA31C2, NPIPB6, FSCB, NRBP1, RP11-100G15.12, CTB-134H23.2, TMCO5B,
AGAP13P, ZNF598, C11orf24, PPP1R2C, SMCP, C10orf120, DUSP21, SOFU1, EIF4G1, TCF19, MBD3, SPATA31F2P, GOLGA6D, NPM1P25, RNF133, SPANXN5, MAF1, FNDC11, RP4-816N1.8, BPIFA3, RP11-384K6.6, SPATA3, ANAPC2, PRAMEF19, ARHGDIA,
DHX37, GOLGA6L22, ZNF513, TESK1, WDR5, LRRC45, UBE2S, FASTK, ODF1, TRIM42, UBALD1, PRAMEF27, BRAT1, DNAJB8, PSMD3, WDR1, BAX, TRIP6, DUXA, PTBP1, LL0XNC01-116E7.5, SZRD1, SPATA31A1, VARS1, LZTS2,
CCDC185, TMEM109, SRM, SPATA31D5P, AURKAIP1, TPRX1, KHDC1P1, RP11-244K5.6, RNF40, MGAT1, RP11-526D8.7, AP5Z1, ISOC2, LEMD2, GOLGA6L2, UBAP1, RP11-266L9.3, GOLGA6B, TMEM250, TRIM28, YKT6, TRIM11, PPP5C, PRNT, CTC-281F24.5,
TBC1D3F, RRP1, TSSK3, PRAMEF18, RRP7A, RARA, SLC52A2, YY1AP1, CBY2, HOMER2P1, ZDHHC19, ZSWIM9, FBXL19, UBXN1, MRPL38, CDIPT, TMCO2, CHPF2, CDC42EP2, SPPL2C, PHRF1, TPPP2, CHERP, C21orf140, TSPAN4
